n glycan biosynthesis
Homo sapiens, Harmonizome dataset KEGG Pathways

Set type: pathway
Association: protein-pathway associations from curated pathways
Measurement: association by literature curation

Genes (41):
ALG1, ALG10, ALG10B, ALG11, ALG12, ALG13, ALG14, ALG2, ALG3, ALG5, ALG6, ALG8, ALG9, B4GALT1, B4GALT2, B4GALT3, DAD1, DDOST, DHDDS, DOLPP1, DPAGT1, DPM1, FUT8, GANAB, MAN1A1,
MAN1A2, MAN1B1, MAN1C1, MAN2A1, MGAT1, MGAT2, MGAT3, MGAT4A, MGAT4B, MGAT5, MGAT5B, RFT1, RPN1, RPN2, ST6GAL1, STT3B
